GO term: antibiotic catabolic process
Species: Dictyostelium discoideum
Database: Gene Ontology annotations
Description: The chemical reactions and pathways resulting in the breakdown of antibiotic, a substance produced by or derived from certain fungi, bacteria, and other organisms, that can destroy or inhibit the growth of other microorganisms.
Identifier: GO:0017001
Synonyms: antibiotic breakdown; antibiotic catabolism; antibiotic degradation
Parent terms: is a catabolic process; is a antibiotic metabolic process
Child terms with annotated genes: beta-lactam antibiotic catabolic process (1)
Aspect: biological process
Evidence codes: IEA electronic annotation

Genes annotated directly (1):
- DDB_G0267848 (beta-lactamase-type transpeptidase fold containing protein): involved in, IEA
